# hemoglobin complex

Organism: Homo sapiens
Source: Harmonizome dataset COMPARTMENTS Curated Protein Localization Evidence Scores
Set type: cellular component
Association: protein-cellular component associations by integrating evidence from manual literature curation
Measurement: association by literature curation

An iron-containing, oxygen carrying complex. In vertebrates it is made up of two pairs of associated globin polypeptide chains, each chain carrying a noncovalently bound heme prosthetic group. (Gene Ontology, GO_0005833)

Genes (12):
HBA1 AHSP HBA2 HBB HBQ1 CYB5R3 HBE1 HBZ HBD HBM HBG2 HBG1
